Disease: renal hypomagnesemia 2
Species: Homo sapiens
Database: Alliance of Genome Resources disease annotations
Description: A hypomagnesemia characterized by autosomal dominant inheritance of hypomagnesemia due to renal magnesium loss that has material basis in heterozygous mutation in the FXYD2 gene on chromosome 11q23.
Identifier: DOID:0060885
Synonyms: autosomal dominant primary hypomagnesemia with hypocalciuria; FXYD2-RELATED CONDITION; HOMG2; magnesium loss, isolated renal; magnesium wasting, renal
Parent terms: is a primary hypomagnesemia; is a renal tubular transport disease
Evidence codes: IAGP association of genotype and phenotype

Associated genes (1):
- FXYD2 (FXYD domain containing ion transport regulator 2): implicated, IAGP PMID:11062458; IAGP
